# PD132527

Organism: Homo sapiens
Source: Probes & Drugs

Targets (15):
- TP53 (tumor protein p53): biochemical pActivity 4.7
- MAPT (microtubule associated protein tau): biochemical pActivity 4.8
- HTR2C (5-hydroxytryptamine receptor 2C): biochemical pActivity 8.25
- CYP2C19 (cytochrome P450 family 2 subfamily C member 19): biochemical pActivity 5.35
- CYP1A2 (cytochrome P450 family 1 subfamily A member 2): biochemical pActivity 4.7
- CYP2D6 (cytochrome P450 family 2 subfamily D member 6 (gene/pseudogene)): biochemical pActivity 6.15
- HTR1B (5-hydroxytryptamine receptor 1B): biochemical pActivity 5.49
- CYP2C9 (cytochrome P450 family 2 subfamily C member 9): biochemical pActivity 4.4
- HTR1A (5-hydroxytryptamine receptor 1A): biochemical pActivity 6.07
- CYP3A4 (cytochrome P450 family 3 subfamily A member 4): biochemical pActivity 4.9
- SMN1 (survival of motor neuron 1, telomeric): biochemical pActivity 5.35
- RORC (RAR related orphan receptor C): biochemical pActivity 4.5
- LEF: biochemical pActivity 4.75
- HTR2A (5-hydroxytryptamine receptor 2A): biochemical pActivity 8.25
- HTR2B (5-hydroxytryptamine receptor 2B): biochemical pActivity 8.25
